# DIAZEPAM

Organism: Homo sapiens
Source: Probes & Drugs

Targets (31):
- GABRB3 (gamma-aminobutyric acid type A receptor subunit beta3): positive allosteric modulator; biochemical pActivity 7.96; drug target
- GABRG2 (gamma-aminobutyric acid type A receptor subunit gamma2): positive allosteric modulator; biochemical pActivity 7.96; drug target
- GABRA5 (gamma-aminobutyric acid type A receptor subunit alpha5): positive allosteric modulator; biochemical pActivity 7.96; drug target
- GABRE (gamma-aminobutyric acid type A receptor subunit epsilon): positive allosteric modulator; biochemical pActivity 7.96; drug target
- TSPO (translocator protein): agonist; biochemical pActivity 6.69
- BCHE (butyrylcholinesterase): biochemical pActivity 6.34
- TRHR (thyrotropin releasing hormone receptor): antagonist; biochemical pActivity 5.15
- GABRB2 (gamma-aminobutyric acid type A receptor subunit beta2): positive allosteric modulator; biochemical pActivity 7.96; drug target
- AKR1C1 (aldo-keto reductase family 1 member C1): biochemical pActivity 5.25
- GABRB1 (gamma-aminobutyric acid type A receptor subunit beta1): positive allosteric modulator; biochemical pActivity 7.96; drug target
- GABRG3 (gamma-aminobutyric acid type A receptor subunit gamma3): positive allosteric modulator; biochemical pActivity 7.96; drug target
- GABRA6 (gamma-aminobutyric acid type A receptor subunit alpha6): positive allosteric modulator; biochemical pActivity 7.96; drug target
- KCNH2 (potassium voltage-gated channel subfamily H member 2): cellular pActivity 4.45
- CACNA1C (calcium voltage-gated channel subunit alpha1 C): cellular pActivity 4.52
- GABRG1 (gamma-aminobutyric acid type A receptor subunit gamma1): positive allosteric modulator; biochemical pActivity 7.96; drug target
- GABRA1 (gamma-aminobutyric acid type A receptor subunit alpha1): positive allosteric modulator; biochemical pActivity 7.96; drug target
- GABRA2 (gamma-aminobutyric acid type A receptor subunit alpha2): positive allosteric modulator; biochemical pActivity 7.96; drug target
- CACNA1F (calcium voltage-gated channel subunit alpha1 F): cellular pActivity 4.52
- AKR1C3 (aldo-keto reductase family 1 member C3): biochemical pActivity 4.08
- FABP1 (fatty acid binding protein 1): biochemical pActivity 6.28
- ACHE (acetylcholinesterase (Yt blood group)): biochemical pActivity 4.89
- ALB (albumin): biochemical pActivity 4.61
- AKR1C2 (aldo-keto reductase family 1 member C2): biochemical pActivity 5.62
- GABRA4 (gamma-aminobutyric acid type A receptor subunit alpha4): positive allosteric modulator; biochemical pActivity 7.96; drug target
- GABRA3 (gamma-aminobutyric acid type A receptor subunit alpha3): positive allosteric modulator; biochemical pActivity 7.96; drug target
- GABRD (gamma-aminobutyric acid type A receptor subunit delta): positive allosteric modulator; biochemical pActivity 7.96; drug target
- GABRQ (gamma-aminobutyric acid type A receptor subunit theta): positive allosteric modulator; biochemical pActivity 7.96; drug target
- GABRP (gamma-aminobutyric acid type A receptor subunit pi): positive allosteric modulator; biochemical pActivity 7.96; drug target
- CACNA1D (calcium voltage-gated channel subunit alpha1 D): cellular pActivity 4.52
- CACNA1S (calcium voltage-gated channel subunit alpha1 S): cellular pActivity 4.52
- OPRK1 (opioid receptor kappa 1): biochemical pActivity 5.65
